Cysta beta synth core
Homo sapiens, Enrichr library Pfam InterPro Domains

Set type: genes whose proteins contain a domain or belong to a family
Resource: ftp://ftp.ebi.ac.uk/pub/databases/interpro/

Genes (18):
PRKAG2, CNNM4, CNNM2, CLCN3, CLCN6, CLCN7, PRKAG3, PRKAG1, IMPDH2, CLCN4, IPR000644, CBS, CLCNKA, CNNM3, CLCN2, CLCN5, CLCN1, CNNM1
